axonal growth cone
Homo sapiens, Harmonizome dataset COMPARTMENTS Text-mining Protein Localization Evidence Scores

The migrating motile tip of a growing nerve cell axon. (Gene Ontology, GO_0044295)

Set type: cellular component
Association: protein-cellular component associations from automated text-mining of biomedical literature
Measurement: association by text-mining

Genes (140):
SEMA3A, NTN1, PLXNB1, SEMA4D, MAG, L1CAM, NRP1, SEMA3F, OMG, SEMA3C, UNC5C, UNC5B, DPYSL2, INPP5J, RTN4R, PLXND1, RAX2, UNC5A, PTPRS, GAP43, PLXNA1, SEMA3E, NTN3, NEO1, SEMA4F,
NRCAM, NGF, BDNF, ARHGEF3, NTNG1, ABLIM1, ROBO1, DSCAM, HNRNPR, DCC, CDK5, NRP2, LRRC4C, RNF6, SEMA3B, FGF13, SEMA3D, FGFR2, NTNG2, DLL4, CDH2, RTN4, NPAT, RRAS, PALLD,
MAP1B, MAPRE3, OTX1, ARHGEF12, ELSPBP1, PLXNA3, KANK1, SMN2, PKN1, ACTB, KIF21A, NDUFB11, NCAM1, CARMIL1, FZD5, ACTG1, GRIP1, GPS2, GSK3B, EFNA5, ARID1B, PAK1, ROBO3, AKT1, SYN1,
ARHGAP4, FZD3, MAP2, INPP5A, EPHA7, ITGB1, SMN1, PFN2, DBN1, STK25, IGF2BP1, KLK6, CRMP1, PFN4, DAAM1, PAFAH1B1, ALOX12, PFN1, EFNA2, DTNBP1, NCK1, FUS, KLF6, RAC3, CAPN2,
RDX, RAC1, CACNA1B, RAP1GAP, ATL1, VANGL2, ALCAM, SNAI2, NRTN, PPFIA3, KIF2A, GIPC1, METTL13, MSN, CAMKK2, EFNA1, LRP8, CDH13, USP9X, PPFIA1, SYP, RHOQ, SNAP25, BCAN, RABEP1,
NTF3, VAV2, WASH7P, NCAN, GLE1, WASH6P, WASHC1, TRPC5, CDC42, MAPT, PTEN, EZR, PROX1, EXOC7, TECTA
